Relations of Homo sapiens SLAMF8 in MSigDB transcription factor motif sets, through Pathway Commons

SLAMF8 has its expression controlled by IRF1; REL; RELA.